regulation of macrophage colony-stimulating factor production (GO:1901256)
Mus musculus, miEAA, GO Annotations indirect mature

microRNAs (12):
- mmu-miR-128-3p
- mmu-miR-129-5p
- mmu-miR-17-5p
- mmu-miR-181a-5p
- mmu-miR-1897-5p
- mmu-miR-223-3p
- mmu-miR-335-3p
- mmu-miR-34a-5p
- mmu-miR-34b-5p
- mmu-miR-425-5p
- mmu-miR-5101
- mmu-miR-692
